# negative regulation of DNA-templated DNA replication (GO:2000104)

Organism: Homo sapiens
Source: miEAA, GO Annotations indirect mature

microRNAs (67):
hsa-miR-2681-3p, hsa-miR-96-3p, hsa-miR-6778-3p, hsa-miR-550b-2-5p, hsa-miR-4667-5p, hsa-miR-449b-5p, hsa-miR-4282, hsa-miR-3681-5p, hsa-miR-8089, hsa-miR-2110, hsa-miR-6849-5p, hsa-miR-3153, hsa-miR-186-5p, hsa-miR-449a, hsa-miR-4700-5p, hsa-miR-514b-5p, hsa-miR-1271-3p, hsa-miR-6829-3p, hsa-miR-6836-3p, hsa-miR-20a-5p, hsa-miR-324-5p, hsa-miR-513c-5p, hsa-miR-4279, hsa-miR-550a-3-5p, hsa-miR-545-5p,
hsa-miR-4493, hsa-miR-550a-5p, hsa-miR-3926, hsa-miR-4725-3p, hsa-miR-5571-5p, hsa-miR-26b-5p, hsa-miR-4476, hsa-miR-3133, hsa-miR-6727-3p, hsa-miR-660-3p, hsa-miR-6791-3p, hsa-miR-4731-5p, hsa-miR-7847-3p, hsa-miR-4511, hsa-miR-132-3p, hsa-miR-4722-3p, hsa-miR-6733-5p, hsa-miR-6852-5p, hsa-miR-23a-5p, hsa-miR-1343-3p, hsa-miR-6739-5p, hsa-miR-6783-3p, hsa-miR-6851-5p, hsa-miR-520h, hsa-miR-4709-5p,
hsa-miR-377-3p, hsa-miR-325, hsa-miR-520g-3p, hsa-miR-6747-3p, hsa-miR-23b-5p, hsa-miR-3689d, hsa-miR-4271, hsa-miR-6876-5p, hsa-miR-193b-3p, hsa-miR-1976, hsa-miR-6780b-5p, hsa-miR-939-3p, hsa-miR-4753-5p, hsa-miR-1228-3p, hsa-miR-212-3p, hsa-miR-421, hsa-miR-6742-3p
